Organism: Homo sapiens
Source: miEAA, GO Annotations indirect mature

microRNAs (1126):
hsa-let-7a-3p, hsa-let-7a-5p, hsa-let-7b-3p, hsa-let-7b-5p, hsa-let-7e-5p, hsa-let-7f-1-3p, hsa-let-7i-5p, hsa-miR-1-3p, hsa-miR-1-5p, hsa-miR-101-3p, hsa-miR-105-5p, hsa-miR-106a-3p, hsa-miR-106a-5p, hsa-miR-106b-5p, hsa-miR-10a-5p, hsa-miR-10b-5p, hsa-miR-1184, hsa-miR-1200, hsa-miR-1202, hsa-miR-1205, hsa-miR-1206, hsa-miR-1207-5p, hsa-miR-122-5p, hsa-miR-1224-3p, hsa-miR-1225-5p,
hsa-miR-1226-3p, hsa-miR-1227-3p, hsa-miR-1228-3p, hsa-miR-1228-5p, hsa-miR-1229-3p, hsa-miR-1233-5p, hsa-miR-1236-3p, hsa-miR-1238-3p, hsa-miR-124-3p, hsa-miR-1243, hsa-miR-1247-3p, hsa-miR-1249-5p, hsa-miR-1251-5p, hsa-miR-1252-3p, hsa-miR-1255a, hsa-miR-1255b-2-3p, hsa-miR-1255b-5p, hsa-miR-1256, hsa-miR-125a-3p, hsa-miR-125a-5p, hsa-miR-125b-5p, hsa-miR-126-3p, hsa-miR-1260a, hsa-miR-1260b, hsa-miR-1261,
hsa-miR-1262, hsa-miR-1264, hsa-miR-1265, hsa-miR-1268a, hsa-miR-1268b, hsa-miR-127-5p, hsa-miR-1272, hsa-miR-1273c, hsa-miR-1273h-5p, hsa-miR-1275, hsa-miR-1276, hsa-miR-1277-3p, hsa-miR-1277-5p, hsa-miR-128-1-5p, hsa-miR-128-2-5p, hsa-miR-128-3p, hsa-miR-1285-3p, hsa-miR-1288-5p, hsa-miR-129-1-3p, hsa-miR-129-2-3p, hsa-miR-129-5p, hsa-miR-1296-3p, hsa-miR-1296-5p, hsa-miR-1301-3p, hsa-miR-1304-3p,
hsa-miR-1305, hsa-miR-130a-3p, hsa-miR-130b-3p, hsa-miR-130b-5p, hsa-miR-132-3p, hsa-miR-1321, hsa-miR-1324, hsa-miR-133a-3p, hsa-miR-133a-5p, hsa-miR-133b, hsa-miR-134-5p, hsa-miR-1343-3p, hsa-miR-1343-5p, hsa-miR-135a-5p, hsa-miR-136-5p, hsa-miR-137-3p, hsa-miR-139-5p, hsa-miR-141-5p, hsa-miR-142-3p, hsa-miR-142-5p, hsa-miR-143-3p, hsa-miR-143-5p, hsa-miR-144-3p, hsa-miR-144-5p, hsa-miR-145-5p,
hsa-miR-1468-3p, hsa-miR-146a-3p, hsa-miR-146a-5p, hsa-miR-146b-5p, hsa-miR-148b-3p, hsa-miR-149-3p, hsa-miR-149-5p, hsa-miR-150-5p, hsa-miR-151a-3p, hsa-miR-154-3p, hsa-miR-155-3p, hsa-miR-155-5p, hsa-miR-1587, hsa-miR-15a-3p, hsa-miR-15a-5p, hsa-miR-15b-5p, hsa-miR-16-1-3p, hsa-miR-16-5p, hsa-miR-17-3p, hsa-miR-17-5p, hsa-miR-181a-5p, hsa-miR-181b-2-3p, hsa-miR-181d-3p, hsa-miR-1827, hsa-miR-183-5p,
hsa-miR-185-5p, hsa-miR-186-5p, hsa-miR-188-3p, hsa-miR-188-5p, hsa-miR-18a-5p, hsa-miR-1909-3p, hsa-miR-190a-3p, hsa-miR-191-3p, hsa-miR-1910-3p, hsa-miR-192-3p, hsa-miR-192-5p, hsa-miR-193a-3p, hsa-miR-193a-5p, hsa-miR-194-5p, hsa-miR-195-5p, hsa-miR-196a-3p, hsa-miR-196a-5p, hsa-miR-197-3p, hsa-miR-197-5p, hsa-miR-1972, hsa-miR-1976, hsa-miR-199a-3p, hsa-miR-199a-5p, hsa-miR-199b-5p, hsa-miR-19a-3p,
hsa-miR-19b-3p, hsa-miR-200a-3p, hsa-miR-200b-3p, hsa-miR-200c-3p, hsa-miR-204-3p, hsa-miR-204-5p, hsa-miR-205-3p, hsa-miR-205-5p, hsa-miR-208a-5p, hsa-miR-208b-5p, hsa-miR-20a-5p, hsa-miR-20b-5p, hsa-miR-21-5p, hsa-miR-211-3p, hsa-miR-211-5p, hsa-miR-2110, hsa-miR-2113, hsa-miR-2114-5p, hsa-miR-2116-3p, hsa-miR-2116-5p, hsa-miR-214-3p, hsa-miR-214-5p, hsa-miR-215-5p, hsa-miR-216a-5p, hsa-miR-216b-3p,
hsa-miR-218-5p, hsa-miR-219a-2-3p, hsa-miR-219a-5p, hsa-miR-22-3p, hsa-miR-22-5p, hsa-miR-221-3p, hsa-miR-222-3p, hsa-miR-224-3p, hsa-miR-2276-5p, hsa-miR-2278, hsa-miR-2392, hsa-miR-23b-3p, hsa-miR-24-3p, hsa-miR-2467-3p, hsa-miR-2467-5p, hsa-miR-25-3p, hsa-miR-25-5p, hsa-miR-2681-5p, hsa-miR-2682-3p, hsa-miR-26b-5p, hsa-miR-27a-3p, hsa-miR-27a-5p, hsa-miR-27b-3p, hsa-miR-2861, hsa-miR-296-3p,
hsa-miR-296-5p, hsa-miR-297, hsa-miR-298, hsa-miR-29b-2-5p, hsa-miR-300, hsa-miR-301a-3p, hsa-miR-301a-5p, hsa-miR-301b-3p, hsa-miR-301b-5p, hsa-miR-302b-3p, hsa-miR-302b-5p, hsa-miR-302d-5p, hsa-miR-3065-5p, hsa-miR-3074-3p, hsa-miR-30a-3p, hsa-miR-30a-5p, hsa-miR-30b-3p, hsa-miR-30b-5p, hsa-miR-30c-1-3p, hsa-miR-30c-2-3p, hsa-miR-30c-5p, hsa-miR-30d-5p, hsa-miR-30e-5p, hsa-miR-31-5p, hsa-miR-3116,
hsa-miR-3119, hsa-miR-3120-5p, hsa-miR-3121-5p, hsa-miR-3122, hsa-miR-3125, hsa-miR-3126-5p, hsa-miR-3127-3p, hsa-miR-3127-5p, hsa-miR-3132, hsa-miR-3133, hsa-miR-3134, hsa-miR-3135b, hsa-miR-3136-3p, hsa-miR-3136-5p, hsa-miR-3140-3p, hsa-miR-3144-5p, hsa-miR-3145-5p, hsa-miR-3148, hsa-miR-3150a-3p, hsa-miR-3150a-5p, hsa-miR-3150b-5p, hsa-miR-3154, hsa-miR-3155a, hsa-miR-3155b, hsa-miR-3156-3p,
hsa-miR-3157-5p, hsa-miR-3158-5p, hsa-miR-3159, hsa-miR-3160-5p, hsa-miR-3163, hsa-miR-3165, hsa-miR-3166, hsa-miR-3171, hsa-miR-3174, hsa-miR-3175, hsa-miR-3179, hsa-miR-3180, hsa-miR-3180-3p, hsa-miR-3180-5p, hsa-miR-3183, hsa-miR-3184-3p, hsa-miR-3186-3p, hsa-miR-3187-3p, hsa-miR-3187-5p, hsa-miR-3188, hsa-miR-3190-3p, hsa-miR-3190-5p, hsa-miR-3191-3p, hsa-miR-3192-5p, hsa-miR-3194-3p,
hsa-miR-3194-5p, hsa-miR-3196, hsa-miR-3199, hsa-miR-32-5p, hsa-miR-3202, hsa-miR-320a-3p, hsa-miR-323b-3p, hsa-miR-323b-5p, hsa-miR-324-3p, hsa-miR-326, hsa-miR-328-3p, hsa-miR-328-5p, hsa-miR-329-3p, hsa-miR-329-5p, hsa-miR-330-3p, hsa-miR-331-3p, hsa-miR-335-3p, hsa-miR-335-5p, hsa-miR-339-5p, hsa-miR-33a-3p, hsa-miR-33a-5p, hsa-miR-340-5p, hsa-miR-342-3p, hsa-miR-342-5p, hsa-miR-345-3p,
hsa-miR-346, hsa-miR-34a-3p, hsa-miR-34a-5p, hsa-miR-34b-3p, hsa-miR-34c-5p, hsa-miR-3529-3p, hsa-miR-3529-5p, hsa-miR-3605-5p, hsa-miR-3606-3p, hsa-miR-361-3p, hsa-miR-361-5p, hsa-miR-3611, hsa-miR-3612, hsa-miR-3613-3p, hsa-miR-3614-5p, hsa-miR-3615, hsa-miR-3617-3p, hsa-miR-3619-5p, hsa-miR-362-3p, hsa-miR-3620-3p, hsa-miR-3620-5p, hsa-miR-3622b-5p, hsa-miR-363-3p, hsa-miR-363-5p, hsa-miR-3646,
hsa-miR-3652, hsa-miR-3657, hsa-miR-3658, hsa-miR-365a-3p, hsa-miR-365a-5p, hsa-miR-365b-3p, hsa-miR-365b-5p, hsa-miR-3662, hsa-miR-3665, hsa-miR-3666, hsa-miR-3667-3p, hsa-miR-367-3p, hsa-miR-367-5p, hsa-miR-3670, hsa-miR-3672, hsa-miR-3674, hsa-miR-3675-3p, hsa-miR-3675-5p, hsa-miR-3677-5p, hsa-miR-3678-3p, hsa-miR-3679-3p, hsa-miR-3680-3p, hsa-miR-3683, hsa-miR-3686, hsa-miR-3688-3p,
hsa-miR-3688-5p, hsa-miR-3689a-3p, hsa-miR-3689b-3p, hsa-miR-3689c, hsa-miR-369-3p, hsa-miR-3691-3p, hsa-miR-3692-3p, hsa-miR-3692-5p, hsa-miR-370-3p, hsa-miR-3714, hsa-miR-371b-5p, hsa-miR-372-5p, hsa-miR-373-3p, hsa-miR-373-5p, hsa-miR-374a-3p, hsa-miR-374a-5p, hsa-miR-374b-5p, hsa-miR-375-3p, hsa-miR-376b-5p, hsa-miR-376c-5p, hsa-miR-377-3p, hsa-miR-377-5p, hsa-miR-378a-5p, hsa-miR-378g, hsa-miR-379-5p,
hsa-miR-381-3p, hsa-miR-383-3p, hsa-miR-3909, hsa-miR-3913-5p, hsa-miR-3916, hsa-miR-3921, hsa-miR-3924, hsa-miR-3925-3p, hsa-miR-3926, hsa-miR-3928-3p, hsa-miR-3929, hsa-miR-3934-5p, hsa-miR-3937, hsa-miR-3941, hsa-miR-3942-3p, hsa-miR-3972, hsa-miR-3973, hsa-miR-3975, hsa-miR-3978, hsa-miR-410-3p, hsa-miR-412-3p, hsa-miR-421, hsa-miR-424-5p, hsa-miR-4251, hsa-miR-4252,
hsa-miR-4257, hsa-miR-4260, hsa-miR-4264, hsa-miR-4266, hsa-miR-4269, hsa-miR-4270, hsa-miR-4271, hsa-miR-4273, hsa-miR-4275, hsa-miR-4276, hsa-miR-4279, hsa-miR-4281, hsa-miR-4282, hsa-miR-4284, hsa-miR-4286, hsa-miR-4287, hsa-miR-429, hsa-miR-4291, hsa-miR-4292, hsa-miR-4295, hsa-miR-4301, hsa-miR-4303, hsa-miR-4306, hsa-miR-4308, hsa-miR-431-5p,
hsa-miR-4311, hsa-miR-4314, hsa-miR-4315, hsa-miR-4316, hsa-miR-4317, hsa-miR-4319, hsa-miR-432-3p, hsa-miR-4324, hsa-miR-4326, hsa-miR-4327, hsa-miR-4328, hsa-miR-4329, hsa-miR-4421, hsa-miR-4423-5p, hsa-miR-4424, hsa-miR-4426, hsa-miR-4427, hsa-miR-4430, hsa-miR-4433b-5p, hsa-miR-4434, hsa-miR-4435, hsa-miR-4438, hsa-miR-4439, hsa-miR-4441, hsa-miR-4446-5p,
hsa-miR-4448, hsa-miR-4450, hsa-miR-4453, hsa-miR-4455, hsa-miR-4463, hsa-miR-4464, hsa-miR-4469, hsa-miR-4470, hsa-miR-4471, hsa-miR-4474-3p, hsa-miR-4477a, hsa-miR-4478, hsa-miR-448, hsa-miR-4480, hsa-miR-4481, hsa-miR-4486, hsa-miR-4487, hsa-miR-4489, hsa-miR-4492, hsa-miR-4495, hsa-miR-4498, hsa-miR-4499, hsa-miR-449a, hsa-miR-449b-3p, hsa-miR-4505,
hsa-miR-4506, hsa-miR-450a-1-3p, hsa-miR-450a-2-3p, hsa-miR-450b-3p, hsa-miR-450b-5p, hsa-miR-4510, hsa-miR-4513, hsa-miR-4514, hsa-miR-4516, hsa-miR-4519, hsa-miR-452-3p, hsa-miR-4524a-3p, hsa-miR-4524b-3p, hsa-miR-4525, hsa-miR-4529-5p, hsa-miR-4530, hsa-miR-4531, hsa-miR-4533, hsa-miR-4537, hsa-miR-4538, hsa-miR-454-3p, hsa-miR-454-5p, hsa-miR-455-3p, hsa-miR-4633-5p, hsa-miR-4640-5p,
hsa-miR-4641, hsa-miR-4642, hsa-miR-4643, hsa-miR-4644, hsa-miR-4645-5p, hsa-miR-4646-3p, hsa-miR-4646-5p, hsa-miR-4647, hsa-miR-4649-3p, hsa-miR-4649-5p, hsa-miR-4651, hsa-miR-4652-3p, hsa-miR-4652-5p, hsa-miR-4653-5p, hsa-miR-4656, hsa-miR-4659a-3p, hsa-miR-4659b-3p, hsa-miR-466, hsa-miR-4662a-5p, hsa-miR-4662b, hsa-miR-4665-5p, hsa-miR-4666a-3p, hsa-miR-4667-3p, hsa-miR-4668-5p, hsa-miR-4669,
hsa-miR-4672, hsa-miR-4673, hsa-miR-4675, hsa-miR-4676-5p, hsa-miR-4677-5p, hsa-miR-4678, hsa-miR-4680-3p, hsa-miR-4682, hsa-miR-4684-5p, hsa-miR-4685-3p, hsa-miR-4690-3p, hsa-miR-4691-3p, hsa-miR-4691-5p, hsa-miR-4692, hsa-miR-4693-3p, hsa-miR-4694-3p, hsa-miR-4695-3p, hsa-miR-4695-5p, hsa-miR-4696, hsa-miR-4698, hsa-miR-4701-3p, hsa-miR-4701-5p, hsa-miR-4710, hsa-miR-4711-5p, hsa-miR-4713-3p,
hsa-miR-4713-5p, hsa-miR-4716-5p, hsa-miR-4717-5p, hsa-miR-4719, hsa-miR-4722-3p, hsa-miR-4722-5p, hsa-miR-4723-3p, hsa-miR-4723-5p, hsa-miR-4724-3p, hsa-miR-4724-5p, hsa-miR-4725-3p, hsa-miR-4726-5p, hsa-miR-4728-5p, hsa-miR-4731-5p, hsa-miR-4732-3p, hsa-miR-4732-5p, hsa-miR-4733-3p, hsa-miR-4735-5p, hsa-miR-4736, hsa-miR-4738-3p, hsa-miR-4739, hsa-miR-4740-3p, hsa-miR-4741, hsa-miR-4742-3p, hsa-miR-4742-5p,
hsa-miR-4743-3p, hsa-miR-4743-5p, hsa-miR-4745-5p, hsa-miR-4747-5p, hsa-miR-4748, hsa-miR-4751, hsa-miR-4753-3p, hsa-miR-4753-5p, hsa-miR-4755-3p, hsa-miR-4755-5p, hsa-miR-4756-5p, hsa-miR-4757-5p, hsa-miR-4762-5p, hsa-miR-4763-3p, hsa-miR-4768-3p, hsa-miR-4768-5p, hsa-miR-4772-3p, hsa-miR-4772-5p, hsa-miR-4773, hsa-miR-4775, hsa-miR-4776-3p, hsa-miR-4778-3p, hsa-miR-4779, hsa-miR-4780, hsa-miR-4781-3p,
hsa-miR-4781-5p, hsa-miR-4786-3p, hsa-miR-4786-5p, hsa-miR-4789-3p, hsa-miR-4789-5p, hsa-miR-4790-3p, hsa-miR-4790-5p, hsa-miR-4793-3p, hsa-miR-4793-5p, hsa-miR-4795-5p, hsa-miR-4797-3p, hsa-miR-4797-5p, hsa-miR-4802-3p, hsa-miR-4804-5p, hsa-miR-483-5p, hsa-miR-484, hsa-miR-485-5p, hsa-miR-486-3p, hsa-miR-487a-3p, hsa-miR-491-5p, hsa-miR-495-5p, hsa-miR-496, hsa-miR-497-5p, hsa-miR-498-5p, hsa-miR-499b-5p,
hsa-miR-5001-5p, hsa-miR-5003-3p, hsa-miR-5003-5p, hsa-miR-5004-5p, hsa-miR-5006-3p, hsa-miR-5008-3p, hsa-miR-5008-5p, hsa-miR-5009-3p, hsa-miR-500a-3p, hsa-miR-500a-5p, hsa-miR-501-3p, hsa-miR-501-5p, hsa-miR-5010-3p, hsa-miR-5010-5p, hsa-miR-5011-5p, hsa-miR-502-3p, hsa-miR-503-3p, hsa-miR-503-5p, hsa-miR-504-5p, hsa-miR-5047, hsa-miR-505-3p, hsa-miR-507, hsa-miR-508-5p, hsa-miR-5088-3p, hsa-miR-5088-5p,
hsa-miR-5089-5p, hsa-miR-5092, hsa-miR-5094, hsa-miR-511-3p, hsa-miR-511-5p, hsa-miR-512-5p, hsa-miR-513a-3p, hsa-miR-513b-5p, hsa-miR-513c-3p, hsa-miR-515-5p, hsa-miR-5187-3p, hsa-miR-5189-5p, hsa-miR-5190, hsa-miR-5192, hsa-miR-5193, hsa-miR-5195-5p, hsa-miR-5196-3p, hsa-miR-5196-5p, hsa-miR-5197-5p, hsa-miR-519a-3p, hsa-miR-519b-3p, hsa-miR-519c-3p, hsa-miR-519d-3p, hsa-miR-519d-5p, hsa-miR-519e-5p,
hsa-miR-520a-3p, hsa-miR-520b-3p, hsa-miR-520c-3p, hsa-miR-520e-3p, hsa-miR-520g-3p, hsa-miR-520h, hsa-miR-522-3p, hsa-miR-526b-3p, hsa-miR-526b-5p, hsa-miR-532-3p, hsa-miR-532-5p, hsa-miR-539-5p, hsa-miR-541-3p, hsa-miR-542-3p, hsa-miR-542-5p, hsa-miR-544a, hsa-miR-544b, hsa-miR-545-3p, hsa-miR-548a-3p, hsa-miR-548a-5p, hsa-miR-548aa, hsa-miR-548ab, hsa-miR-548ac, hsa-miR-548ad-5p, hsa-miR-548ae-3p,
hsa-miR-548ae-5p, hsa-miR-548ah-3p, hsa-miR-548aj-3p, hsa-miR-548aj-5p, hsa-miR-548ak, hsa-miR-548am-3p, hsa-miR-548am-5p, hsa-miR-548ao-3p, hsa-miR-548ap-3p, hsa-miR-548ap-5p, hsa-miR-548aq-3p, hsa-miR-548aq-5p, hsa-miR-548ar-3p, hsa-miR-548ar-5p, hsa-miR-548as-5p, hsa-miR-548au-5p, hsa-miR-548av-5p, hsa-miR-548aw, hsa-miR-548ay-5p, hsa-miR-548az-3p, hsa-miR-548az-5p, hsa-miR-548b-5p, hsa-miR-548bb-3p, hsa-miR-548bb-5p, hsa-miR-548c-3p,
hsa-miR-548c-5p, hsa-miR-548d-3p, hsa-miR-548d-5p, hsa-miR-548e-3p, hsa-miR-548e-5p, hsa-miR-548f-3p, hsa-miR-548f-5p, hsa-miR-548g-3p, hsa-miR-548g-5p, hsa-miR-548h-3p, hsa-miR-548h-5p, hsa-miR-548i, hsa-miR-548j-3p, hsa-miR-548j-5p, hsa-miR-548k, hsa-miR-548l, hsa-miR-548n, hsa-miR-548o-5p, hsa-miR-548p, hsa-miR-548q, hsa-miR-548s, hsa-miR-548t-3p, hsa-miR-548t-5p, hsa-miR-548w, hsa-miR-548x-3p,
hsa-miR-548x-5p, hsa-miR-548y, hsa-miR-548z, hsa-miR-551b-5p, hsa-miR-552-3p, hsa-miR-552-5p, hsa-miR-557, hsa-miR-5571-5p, hsa-miR-5572, hsa-miR-5580-3p, hsa-miR-5581-3p, hsa-miR-5582-3p, hsa-miR-5583-3p, hsa-miR-5584-5p, hsa-miR-5586-3p, hsa-miR-5588-3p, hsa-miR-5589-5p, hsa-miR-559, hsa-miR-5590-3p, hsa-miR-562, hsa-miR-567, hsa-miR-5680, hsa-miR-5681a, hsa-miR-5683, hsa-miR-5685,
hsa-miR-5692a, hsa-miR-5692b, hsa-miR-5692c, hsa-miR-5693, hsa-miR-5694, hsa-miR-5695, hsa-miR-5696, hsa-miR-5697, hsa-miR-5698, hsa-miR-5699-3p, hsa-miR-5700, hsa-miR-5701, hsa-miR-5702, hsa-miR-5703, hsa-miR-574-3p, hsa-miR-574-5p, hsa-miR-575, hsa-miR-576-3p, hsa-miR-577, hsa-miR-5787, hsa-miR-579-3p, hsa-miR-580-3p, hsa-miR-583, hsa-miR-587, hsa-miR-588,
hsa-miR-589-3p, hsa-miR-589-5p, hsa-miR-590-3p, hsa-miR-592, hsa-miR-593-3p, hsa-miR-593-5p, hsa-miR-597-5p, hsa-miR-599, hsa-miR-603, hsa-miR-6071, hsa-miR-6072, hsa-miR-6077, hsa-miR-6079, hsa-miR-608, hsa-miR-6083, hsa-miR-6085, hsa-miR-6086, hsa-miR-6089, hsa-miR-6090, hsa-miR-612, hsa-miR-6124, hsa-miR-6127, hsa-miR-6129, hsa-miR-6130, hsa-miR-6132,
hsa-miR-6133, hsa-miR-615-3p, hsa-miR-616-3p, hsa-miR-616-5p, hsa-miR-6165, hsa-miR-617, hsa-miR-619-5p, hsa-miR-623, hsa-miR-625-5p, hsa-miR-627-3p, hsa-miR-627-5p, hsa-miR-629-3p, hsa-miR-629-5p, hsa-miR-630, hsa-miR-634, hsa-miR-638, hsa-miR-642a-5p, hsa-miR-6499-3p, hsa-miR-650, hsa-miR-6500-3p, hsa-miR-6501-3p, hsa-miR-6501-5p, hsa-miR-6506-5p, hsa-miR-6507-3p, hsa-miR-6507-5p,
hsa-miR-6508-3p, hsa-miR-651-5p, hsa-miR-6510-5p, hsa-miR-6511a-3p, hsa-miR-6511a-5p, hsa-miR-6511b-3p, hsa-miR-6511b-5p, hsa-miR-6512-3p, hsa-miR-6513-5p, hsa-miR-6514-3p, hsa-miR-6515-3p, hsa-miR-6515-5p, hsa-miR-6516-3p, hsa-miR-6516-5p, hsa-miR-654-3p, hsa-miR-658, hsa-miR-660-3p, hsa-miR-661, hsa-miR-664b-3p, hsa-miR-665, hsa-miR-670-3p, hsa-miR-670-5p, hsa-miR-671-5p, hsa-miR-6715b-3p, hsa-miR-6715b-5p,
hsa-miR-6716-5p, hsa-miR-6720-5p, hsa-miR-6721-5p, hsa-miR-6722-3p, hsa-miR-6724-5p, hsa-miR-6727-3p, hsa-miR-6728-3p, hsa-miR-6728-5p, hsa-miR-6729-3p, hsa-miR-6729-5p, hsa-miR-6730-3p, hsa-miR-6731-5p, hsa-miR-6732-3p, hsa-miR-6732-5p, hsa-miR-6734-3p, hsa-miR-6736-3p, hsa-miR-6736-5p, hsa-miR-6737-3p, hsa-miR-6738-3p, hsa-miR-6739-3p, hsa-miR-6740-3p, hsa-miR-6740-5p, hsa-miR-6742-3p, hsa-miR-6744-3p, hsa-miR-6745,
hsa-miR-6746-5p, hsa-miR-6747-3p, hsa-miR-6749-3p, hsa-miR-6750-5p, hsa-miR-6751-5p, hsa-miR-6752-3p, hsa-miR-6752-5p, hsa-miR-6753-5p, hsa-miR-6754-3p, hsa-miR-6754-5p, hsa-miR-6755-5p, hsa-miR-6756-3p, hsa-miR-6758-3p, hsa-miR-6758-5p, hsa-miR-676-5p, hsa-miR-6760-5p, hsa-miR-6761-3p, hsa-miR-6761-5p, hsa-miR-6763-5p, hsa-miR-6767-3p, hsa-miR-6768-3p, hsa-miR-6768-5p, hsa-miR-6769b-3p, hsa-miR-6770-5p, hsa-miR-6771-3p,
hsa-miR-6771-5p, hsa-miR-6772-3p, hsa-miR-6773-5p, hsa-miR-6776-5p, hsa-miR-6777-3p, hsa-miR-6778-3p, hsa-miR-6778-5p, hsa-miR-6779-5p, hsa-miR-6780a-3p, hsa-miR-6780a-5p, hsa-miR-6780b-3p, hsa-miR-6780b-5p, hsa-miR-6781-3p, hsa-miR-6781-5p, hsa-miR-6782-3p, hsa-miR-6783-3p, hsa-miR-6784-3p, hsa-miR-6784-5p, hsa-miR-6785-5p, hsa-miR-6787-3p, hsa-miR-6788-5p, hsa-miR-6791-3p, hsa-miR-6791-5p, hsa-miR-6792-3p, hsa-miR-6793-3p,
hsa-miR-6795-3p, hsa-miR-6795-5p, hsa-miR-6796-3p, hsa-miR-6797-5p, hsa-miR-6798-5p, hsa-miR-6799-5p, hsa-miR-6801-3p, hsa-miR-6802-3p, hsa-miR-6803-5p, hsa-miR-6804-3p, hsa-miR-6807-5p, hsa-miR-6808-5p, hsa-miR-6809-3p, hsa-miR-6809-5p, hsa-miR-6810-3p, hsa-miR-6810-5p, hsa-miR-6811-3p, hsa-miR-6811-5p, hsa-miR-6812-3p, hsa-miR-6813-5p, hsa-miR-6814-5p, hsa-miR-6816-5p, hsa-miR-6817-3p, hsa-miR-6818-3p, hsa-miR-6819-3p,
hsa-miR-6822-5p, hsa-miR-6823-5p, hsa-miR-6825-5p, hsa-miR-6826-3p, hsa-miR-6828-5p, hsa-miR-6829-3p, hsa-miR-6829-5p, hsa-miR-6830-3p, hsa-miR-6832-3p, hsa-miR-6832-5p, hsa-miR-6833-3p, hsa-miR-6835-5p, hsa-miR-6836-5p, hsa-miR-6837-3p, hsa-miR-6838-3p, hsa-miR-6838-5p, hsa-miR-6840-3p, hsa-miR-6842-5p, hsa-miR-6843-3p, hsa-miR-6845-3p, hsa-miR-6847-5p, hsa-miR-6848-3p, hsa-miR-6849-3p, hsa-miR-6852-3p, hsa-miR-6852-5p,
hsa-miR-6855-3p, hsa-miR-6856-5p, hsa-miR-6857-3p, hsa-miR-6857-5p, hsa-miR-6858-3p, hsa-miR-6859-3p, hsa-miR-6859-5p, hsa-miR-6860, hsa-miR-6861-5p, hsa-miR-6862-3p, hsa-miR-6864-3p, hsa-miR-6865-3p, hsa-miR-6866-3p, hsa-miR-6867-3p, hsa-miR-6867-5p, hsa-miR-6868-3p, hsa-miR-6870-5p, hsa-miR-6873-3p, hsa-miR-6875-3p, hsa-miR-6875-5p, hsa-miR-6877-3p, hsa-miR-6878-3p, hsa-miR-6878-5p, hsa-miR-6880-5p, hsa-miR-6881-3p,
hsa-miR-6883-3p, hsa-miR-6883-5p, hsa-miR-6884-5p, hsa-miR-6885-5p, hsa-miR-6887-3p, hsa-miR-6887-5p, hsa-miR-6888-3p, hsa-miR-6890-3p, hsa-miR-6890-5p, hsa-miR-6891-3p, hsa-miR-6892-3p, hsa-miR-6893-3p, hsa-miR-6893-5p, hsa-miR-6894-5p, hsa-miR-6895-3p, hsa-miR-7-1-3p, hsa-miR-7-5p, hsa-miR-708-5p, hsa-miR-7106-5p, hsa-miR-7108-5p, hsa-miR-7109-3p, hsa-miR-7109-5p, hsa-miR-7110-3p, hsa-miR-7110-5p, hsa-miR-7111-3p,
hsa-miR-7111-5p, hsa-miR-7113-3p, hsa-miR-7113-5p, hsa-miR-7114-5p, hsa-miR-7150, hsa-miR-7151-3p, hsa-miR-7152-3p, hsa-miR-7153-5p, hsa-miR-7154-3p, hsa-miR-7155-3p, hsa-miR-7156-3p, hsa-miR-7156-5p, hsa-miR-7157-3p, hsa-miR-7159-5p, hsa-miR-7160-5p, hsa-miR-7161-3p, hsa-miR-744-3p, hsa-miR-744-5p, hsa-miR-7515, hsa-miR-758-3p, hsa-miR-759, hsa-miR-761, hsa-miR-762, hsa-miR-764, hsa-miR-765,
hsa-miR-766-3p, hsa-miR-766-5p, hsa-miR-769-3p, hsa-miR-7703, hsa-miR-7705, hsa-miR-7706, hsa-miR-7843-3p, hsa-miR-7844-5p, hsa-miR-7845-5p, hsa-miR-7847-3p, hsa-miR-7849-3p, hsa-miR-7853-5p, hsa-miR-7977, hsa-miR-8052, hsa-miR-8054, hsa-miR-8059, hsa-miR-8063, hsa-miR-8064, hsa-miR-8066, hsa-miR-8071, hsa-miR-8081, hsa-miR-8085, hsa-miR-8485, hsa-miR-873-3p, hsa-miR-875-5p,
hsa-miR-877-3p, hsa-miR-877-5p, hsa-miR-887-5p, hsa-miR-888-3p, hsa-miR-889-3p, hsa-miR-891a-3p, hsa-miR-9-5p, hsa-miR-922, hsa-miR-92a-3p, hsa-miR-92b-3p, hsa-miR-93-3p, hsa-miR-93-5p, hsa-miR-935, hsa-miR-937-5p, hsa-miR-939-3p, hsa-miR-939-5p, hsa-miR-940, hsa-miR-942-3p, hsa-miR-942-5p, hsa-miR-943, hsa-miR-95-5p, hsa-miR-9500, hsa-miR-98-3p, hsa-miR-98-5p, hsa-miR-99a-3p,
hsa-miR-99b-3p

microRNA set: transmembrane signaling receptor activity (GO:0004888)
